Orc4
Mus musculus, miEAA, miRTarBase mature

microRNAs (6):
mmu-miR-3082-5p mmu-miR-883b-5p mmu-miR-3089-5p mmu-miR-1195 mmu-miR-804 mmu-miR-706
